brain renin-angiotensin system
Danio rerio, Gene Ontology annotations

The process in which an angiotensin-mediated signaling system present in the brain regulates the force with which blood passes through the circulatory system.

Identifier: GO:0002035
Parent terms: is a nervous system process involved in regulation of systemic arterial blood pressure; is a regulation of blood volume by renin-angiotensin
Aspect: biological process
Evidence codes: IMP mutant phenotype

Genes annotated directly (1):
- agtr1a (angiotensin II receptor, type 1a): acts upstream of or within, IMP PMID:34550070
